Organism: Danio rerio
Source: Alliance of Genome Resources disease annotations
Evidence codes: IEA electronic annotation

Associated genes (1):
- sema4ab (sema domain, immunoglobulin domain (Ig), transmembrane domain (TM) and short cytoplasmic domain, (semaphorin) 4Ab): implicated via orthology, IEA based on SEMA4A (Hsa)

Disease: cone-rod dystrophy 10
A cone-rod dystrophy that has material basis in compound heterozygous mutation in the SEMA4A gene on chromosome 1q22.
Identifier: DOID:0111017
Synonyms: CORD10
Parent terms: is a cone-rod dystrophy; is a retinitis pigmentosa
